# glycogen storage disorder due to hepatic glycogen synthase deficiency

Organism: Homo sapiens
Source: GenCC gene-disease validity submissions

Genes (1):
- GYS2 (glycogen synthase 2): definitive (autosomal recessive, ClinGen) PMID:1731614 PMID:9691087; strong (autosomal recessive, Genomics England PanelApp); strong (autosomal recessive, Labcorp Genetics (formerly Invitae)) PMID:8831078 PMID:9691087; supportive (autosomal recessive, Orphanet); 1 more

Identifier: MONDO:0009414
